Organism: Homo sapiens
Source: ChEA3 tissue library, cervix
Content: genes co-expressed with the factor in samples of this tissue

Co-expressed genes (300):
RP11-667M19.5, FABP5P15, RP11-692E14.1, ZSCAN5DP, RP4-581O6.1, H3P26, AC013286.1, GTF3AP1, ATP5MFP6, RP11-478C1.8, MYL6P2, COX6CP10, RP11-927P21.6, AC131056.6, NUTM2HP, PRPS1P2, AC016909.2, RP11-460B17.1, MIPEPP1, RP4-612C19.2, DUX4, RP11-356O22.4, MTND4LP9, COX7A2P1, RP11-382D8.3,
GABRB2, RP3-407E4.3, ATP6V0CP2, EIF4HP1, MYBPH, PHF5AP1, DDI2, GTF2IP9, RP11-624D20.1, ANP32CP, AC013410.1, AC013410.2, RP3-406A7.5, PHB1P2, AIG1P1, RP11-109M19.4, SNRPGP3, RP11-95J11.1, RP11-927P21.12, RAC1P7, RLIMP2, DPRXP3, COX6B1P5, RP11-57B24.2, BANF1P1,
TPM3P1, RP3-348I23.3, RP11-764I5.1, CYCSP11, RPS2P41, IGKV1OR2-108, SEPTIN7P1, ALG3P1, AC005351.1, RPEL1, RP11-302M6.4, MYOCD, SNX18P7, RP11-81B10.2, CTC-830E23.1, KRT8P4, TRAJ30, AC010132.11, AC007312.3, AC006987.4, SERBP1P4, ATP5MC1P6, CTC-493P15.2, GGT8P, GATA1,
WFDC12, TBCAP2, RP11-241J12.1, MRPL35P1, AC083862.6, CBX3P5, CTD-2339M3.1, MED1, LDHAL6FP, MORF4L1P1, ZNF29P, OCLM, RAP1AP, RANP9, BX072566.1, SPDYE21, RP13-685P2.7, POTED, MTCO3P2, RP11-95I19.2, MTATP6P24, C1orf146, RP11-101O6.2, RP11-9M16.3, RP4-592A1.2,
AC079741.2, RP11-572M11.2, RP11-504G3.4, DADB-127H9.10, RPS3P2, RP11-46A10.6, RP4-758J24.4, RP5-1073F15.1, RP11-512F24.1, UBE2CP1, RCVRN, NBPF2P, AC023271.1, PIP5K1A, ST8SIA3, COX5BP2, AADACL3, RP11-410C4.2, H2AZP4, MINDY4, RP11-457I16.4, MROH5, YPEL5P2, COX7CP1, OR52J1P,
RPL12P44, ANGPTL8, RP11-731C17.1, MARK3P3, EIF4BP5, H1-1, TMEM72, CHCHD4P3, OR5BH1P, RP11-167P22.4, MFSD1P1, RP11-328C8.2, AP000351.4, COLEC10, RP11-240B13.2, CTD-2017C7.3, CTD-2228K2.2, HDAC1P2, TEX38, AVPR2, RP11-63A23.2, COQ10BP2, AC114812.9, AC005033.6, RP11-8L18.2,
FCF1P7, RP11-629O1.3, MAP2K4P1, DMRTC1, RP11-11N6.1, RP11-831F12.3, POGZ, BTF3L4P1, FOSL1P1, MARK2P9, DMRTC1B, OR6W1P, TBX20, RP11-548K12.12, KCNIP3, RP11-248E9.4, AURKC, RP4-814D15.1, SELENOV, NUTM1, KIF25, RPS15AP10, SH3GL1P1, RP11-692M12.5, RP11-662B19.1,
RP3-497J21.1, RPS20P33, TCF20, AC010878.3, ATP1B1P1, PLET1, TNMD, ANO7, RP11-82K18.2, CHODL, HNRNPH1P1, LRRC38, HOXB9, RP4-581F12.1, TTC23L, AMMECR1LP1, FBXW4P1, SORCS1, OR7E155P, OR7E117P, RP11-309L24.6, AL121578.7, CTD-3088G3.4, RP11-174O3.3, COX6CP13,
RP11-12A20.11, PTPRT, TMPRSS6, RP11-641C17.1, UBE2E1, NOP9, SHMT1P1, RP11-206F17.2, PBX2, RP11-20I20.1, DAMA-236L13.20, RP11-1281K21.9, SLC13A4, CHIAP2, KRT17P7, BNIP3P42, RP11-62J1.3, RHBDL3, INSRR, SYCP2L, RP11-214K3.5, HIPK2, CTB-2L9.1, PDE1C, DNAI2,
RP11-325E14.5, DEFB132, ARL5AP2, ZCCHC2, RP11-268I9.1, DRP2, CTD-2146O16.1, RPS14P4, LL0XNC01-131B10.2, NANOGP5, CACNA2D4, PHB1P21, RP11-556O9.3, RP3-466I7.1, AC007256.5, CCT7P1, FSTL4, RP3-425C14.6, PPIAP30, RBMS1P1, RP11-95P9.1, NLRP6, RP11-255A11.4, OCM, HSPE1P2,
CTC-432M15.3, RP11-1060J15.3, RPL7P26, HIGD1AP16, CTAGE14P, RP11-797H7.1, RP11-12J10.3, RP11-726G23.12, RPL26P9, CBLN3, CTD-2012J19.1, WNK1, CDY7P, RP11-131M6.3, RP11-733D4.2, RP11-291L19.1, VSTM2B, RPL12P20, PHB1P15, RP11-427P5.3, MORF4L1P7, CTD-2544L4.1, OR5D18, VDAC1P11, MTND1P3,
RP13-225O21.5, RP11-325E5.4, UBE2Q2P4Y, UBE2Q2P5Y, RP11-352B15.5, SPINT5P, GABRQ, SH3BP5, SPRING1, SYT2, RP11-553D4.2, UBQLN1, SLCO2A1, RP11-715F3.1, DRC11, WDR82P1, RP11-438J1.1, FLACC1, AC002400.1, ARK2C, RP11-411G7.2, DYRK1A, CAV3, IKZF4, TMTC2

Transcription factor: HSFX2 (heat shock transcription factor family, X-linked 2)
